Organism: Homo sapiens
Source: Harmonizome dataset GeneSigDB Published Gene Signatures
Set type: PubMedID
Association: gene-PubMedID associations by PubMedID of publication reporting gene signature
Measurement: association by data aggregation

Genes (1418):
IFI44, SVIL, ACSS1, GPSM3, CLDN1, HIPK2, PLPP2, ACOD1, RNF128, STING1, PRKAR1B, LGALSL, ASPH, PYGL, PRPF18, PDCD1LG2, SLC36A2, G0S2, GALNT2, PAOX, GAB3, RMND5A, LRIG3, RBP1, PTPN12,
FAM107B, ENO1, CHI3L1, GARIN5B, ITPRIP, SYDE2, ANKRD44, GPNMB, RIMS3, DOCK5, ATRNL1, RUNX1, GGTA1P, LIMK1, RELL1, FAM149A, RAB3IL1, FKBP9, SNX7, MGLL, PDE10A, IKZF1, PPP1R9A, TRIB3, KCNIP4,
HDC, SPRED1, FNIP2, DHCR7, PRRG1, NKAIN1, GPR34, SPN, ACVR1B, DCSTAMP, SCARB1, NDST1, ALOX5AP, ECH1, NID1, ADAM8, CHAC2, LACTB2, ARHGAP30, ZDHHC18, MAMDC2, PLD1, AKNA, MYL12B, IL18,
CEP120, IL12B, C2CD5, CARD19, PROS1, CKB, TFRC, BLMH, IGF2R, ENTPD4, NUDT4, TNS3, PPP3CB, KIF13A, BID, ANLN, UCP3, CPQ, ABHD12, SMIM20, MANBA, ZFP36L2, GREB1, GALNT4, AFP,
SMPD1, NLRC5, GCHFR, DDX4, PNKD, ABCG1, SH2B2, RPUSD4, AHNAK2, TMEM158, ST6GAL1, ADAM19, PPP1R3B, INSL6, PAQR7, PXMP4, CTTN, GGH, LY6E, CCR7, SNN, ACER3, PDE8B, PHKA2, TFPI,
FAM89A, IGSF3, OSGIN1, PTBP3, FAH, LIPF, RPN1, CTTNBP2NL, LRRFIP1, LGI3, FCGRT, MYH9, SEC24D, LAMP2, TCEAL9, SLC11A1, OXSR1, TMEM51, MAOB, LCP2, XBP1, PKDCC, USP48, ABHD6, NR3C1,
GSDME, GAS2L3, IL17RA, SH3BGRL2, GSG1, TIMP1, NAGLU, EPS8, RBMX, EPAS1, TLNRD1, PDGFRA, PPP2R3A, PDGFA, IL7R, TUBA4A, CLSTN1, METAP1, CLCA3P, MUM1, ANTXR2, MOAP1, RASA4, ARRB2, CTNNBIP1,
NOL4L, CD36, FCGR1A, ACSL3, CLCN5, CDKN2A, DNA2, RYK, SMC6, ACSL4, LYST, SAMTOR, TMEM229B, GOLM1, PLK2, PDIA5, RCN3, CORO1A, GRHL1, SASH3, DST, PROKR1, SELL, TMEM202, SH3D19,
LST1, CSTB, MPZL1, ATXN10, CCPG1, ASPNAT, CDYL, HFE, UNC119, IMPACT, CRISPLD2, ATP6V1H, PARVG, VWF, REXO2, FABP1, FCGR2B, SLC38A6, IL17D, PRKCA, ZNF608, ARHGEF2, GPR183, AQP9, NR1D1,
HTR2C, CDK12, CDR2, MRPS6, TBC1D8, RGS19, TREM2, USP45, IGF1, ACY1, MLANA, TKT, GPR155, DMXL2, PTGER4, BLCAP, CA13, SNORD28, EAF1, H2AZ1, CD320, PAPSS2, CIDEC, ITSN1, SLFN12,
NXT2, ALDOC, LMO2, AMZ1, RGS18, MOB3A, SOCS6, ABHD5, CCL22, GRK3, IRF4, ZDHHC14, DOCK10, SLC12A2, ADRB2, TST, ANPEP, GGA2, SDF2L1, KCNN3, REG3G, MICAL1, BRWD3, TULP4, NET1,
CCDC47, DEPTOR, PTGIR, FNBP1L, NUP160, LIMA1, HLA-DOB, FZD4, SCCPDH, MCF2L, PPP1R12B, EPCAM, MARVELD2, CD300A, SLC1A2, IVD, LRRC42, CEBPD, CD37, TMEM64, MCOLN3, CYP4F2, DOK3, ARID5A, SPINT1,
TSPAN7, FBXL14, TMEM41B, KLHL5, SORT1, ZFP36L1, SLC71A2, S100A6, ID1, LRCH1, ERG28, GPRC5B, RFFL, ZHX1, B4GALNT1, SLC12A7, IFITM2, DDX10, ARMCX2, INHBB, SENP2, SGK3, MFSD11, NCEH1, FIP1L1,
TXNRD3, ASPRV1, SLC52A3, DEF6, PRKAR2A, ITGAL, MRGPRX3, CCR5, IL4I1, MBNL3, IGFBP6, KLRB1, CD177, HNRNPDL, SLC31A2, KHK, PEAK1, MFSD6, BEND6, SPCS2, LGALS1, MEFV, LAMA4, RNF38, IGFLR1,
TOR3A, RCN2, LENG9, IL11RA, ARL2, PRAG1, HAMP, ITPRIPL2, PFN2, PTRH1, TASOR, RBP4, AGA, FLOT1, HIC2, MATK, KRT79, CERS5, PLCG2, RPUSD3, TRAF1, CIBAR1, SIPA1L3, PELI1, ATP11C,
IFT140, FAM217B, FAM20B, ARL4C, SLC39A6, DGKG, CHPT1, ANGPTL2, SBK1, TSPAN3, SYNGR1, SLC24A5, RHOBTB1, MPP4, ADARB1, NDC1, CD47, XPC, TMED3, FCHSD2, IL3RA, PVR, TMEFF1, SEPTIN9, LHPP,
NUCB1, IL1R1, SERPINB8, PTPRA, ZNRF2, FKBP2, PLPP3, HERC4, C3AR1, VPS37B, ZNF280D, FFAR2, BCAP31, TGM2, CMTM7, STK10, PRPS1, RPS6KA5, IQGAP2, SCD, AHNAK, CAMK1D, DOLK, AKAP8, EPB41L2,
CALU, MCTP2, TULP3, STEAP3, RBL1, IER3, FGL2, ME2, ADGRL3, CELF4, ITGAM, MFGE8, ABCB1, TCEAL7, FOLR2, ATXN1, CHN2, CCL24, POM121, ITGB3, CA6, SNX16, INPP5A, FGD6, DAPK1,
ZBTB4, CIPC, SLC29A3, LTB4R, LRP11, NUDT9, MEIS1, TANC1, RAB44, C3orf70, KDELR3, ELOVL5, TRIM2, DHRS7B, IL1R2, ACAA1, IFITM3, P2RX7, ARID2, RRAS2, MCCC2, SLAMF7, AMPD3, PLAU, MAF,
ACO2, SCGB1A1, MAP3K20, AK1, CBLB, PPIC, TOB2, HSPA12A, ZSCAN26, CXCL16, DMD, RESF1, MKRN1, C17orf58, CD52, DCBLD2, MTDH, LPIN1, LPAR4, SLC2A3, CCL8, KCNN4, AK2, SLC35H1, ANKH,
UBASH3B, SMAD3, SLFN12L, TMLHE, EDN1, UBE2E2, OIT3, ERMP1, MATN2, RBMS3, RAF1, ZNF770, PANK1, MARCKS, FPR2, RASGRP1, HIBCH, ACP5, METTL14, SH3BGRL3, ITGA6, BAIAP2, SHMT1, CYBB, RARB,
SEPTIN3, ABCG2, ARHGEF3, ZNF25, GALNT3, CABIN1, HPRT1, FLRT2, H2BC21, P2RX4, TCHH, SLC43A2, ALOX5, RSBN1, SLC6A12, SLC37A2, BCL2, CCL2, NFIX, AKAP5, PTK2, ADGRE5, TNFSF14, SH3GLB1, MDC1,
AARSD1, PATJ, CHCHD10, CCP110, LSR, MMP19, TRPV4, CISD1, CALD1, KBTBD8, HNRNPH1, PRNP, RAMP1, C5AR1, IFI16, SLC16A10, TCF7L2, DENND4A, LTC4S, DHRS3, RASA3, TMTC2, COPZ2, ANXA8, ST8SIA4,
NEO1, CDKN1B, ETV1, PLBD1, AXL, ABLIM1, UVSSA, DMAC1, AHCYL1, MINDY1, ARNT2, RNASE2, TENM4, ADGRG6, STAC2, AP4M1, CADM1, PITPNM1, MICAL3, TES, NCF4, RDH13, MOB3B, CORO6, TM7SF3,
LGALS9, IL13RA1, FKBP1A, B3GALNT1, RBPJ, PCMTD2, CTSL, SLC26A11, ZDHHC6, SYNE2, JAK3, ESD, NEURL1B, WWTR1, LZTS3, VCAM1, PDE7A, SEMA3E, NOCT, CLEC10A, SCLY, CPEB1, CDC40, KCNAB1, SESTD1,
TREM1, MMP9, NIBAN2, NT5E, ATP8B4, CASS4, IFI44L, PLAC8, IFT25, RGS2, PURA, MYCBP2, SLC28A2, MYO1D, COXFA4, PSMD8, DNAAF4, ATP8A1, SLC7A11, ANGPT2, PID1, SRC, TM2D2, ESR1, PDZD11,
RILPL2, SELENON, PGM2, C5orf34, ZEB1, RHOU, DDIT4, AK8, NAA80, NPY, FABP7, CRTAP, BOK, AHR, AP3S1, GAB2, MOCS2, OPTN, KMT2E, MAPK14, LSP1, C1QA, RIPK3, HTR2B, ANXA3,
RAB15, ICOS, PRRC1, GUCA1A, BASP1, ADA, CEACAM1, PROM1, TAF7, PTPN6, KNOP1, SERPINB1, TENT5C, TREML4, ARHGAP9, LGALS4, FLNB, MEF2C, ARG1, BTG2, PDLIM4, SHCBP1L, ABTB2, PAG1, FGD4,
FLNA, PRSS46P, GNA13, GPC1, EZR, SRGN, TIAM1, SLC66A2, MSR1, DACH1, ID3, ISYNA1, MS4A7, FOXK1, NCOA4, OXCT1, PKP2, PPP2R1B, ETV3, VAV2, REEP5, POLR1H, CHST11, MYLIP, PSTPIP1,
TMEM35B, C19orf38, RNF19B, PLCXD2, CHAC1, CCND2, CDK18, MAP3K3, TMCC3, CLYBL, ARMCX3, BATF3, ORM1, COX6A2, MREG, FAR1, SLCO4A1, RHOJ, SDC1, TMEM26, FADS1, KAZALD1, MARCHF4, KLK8, RND3,
MYO5A, MAP3K5, IPMK, SAMHD1, ENO2, PTGS1, ATP2C1, B3GNT5, STEAP4, KCNK13, CTSB, RNF144B, CTCF, ZCCHC7, GSPT2, XYLB, HDAC9, TUBB2B, STX11, EVL, IVNS1ABP, MMD, EMP2, SLC9A2, CNN2,
DIP2C, RASSF8, RPIA, ATP6V0A1, PTGR1, PRKCH, TIFAB, SIRAL1, TCF20, PPP1R15B, EPHX1, TTC3, RPL5, RASGEF1A, VASN, WDFY3, ZCCHC8, SLC16A1, TAF4, DIXDC1, BMF, CBFA2T3, CLEC4D, CD2, ADAMTSL5,
CNN3, WAS, PROCR, ANKRD11, HOMER3, DPP7, PLA1A, GMCL1, ALG2, GRAMD4, MEGF9, IFFO1, TMOD3, SPEG, PLEKHF1, AK4, AP1S2, SLC41A1, AHCYL2, RMC1, CFH, ZFYVE27, S100A8, FMNL1, CKAP4,
RAI14, KHDRBS1, ALG1, OLFML3, LMAN1, PDE7B, IL18RAP, USF3, MFNG, PI4KA, RAB34, VASH2, SPSB4, IFNAR1, ITGAV, SPDL1, MIR24-1, KCNE3, CACNA1A, CYTIP, SLC9A9, CDC42BPG, TGFBR1, SMARCAL1, CHSY1,
ESYT2, PLA2G2D, GLA, BMX, SCGB3A2, RAB27A, SFT2D2, VPS13B, TSPAN4, CCL17, BRPF1, ST14, PGBD5, YAF2, TGFB2, SLAMF8, SMPDL3B, FNBP1, CYB561A3, LPXN, WWC2, NREP, PRKAR2B, LDHB, PLD4,
OTULINL, HJURP, SYT11, PDPN, TRIM25, CD209, RCAN1, TP53I13, LAP3, HAL, NRN1, KLF13, GXYLT1, PHTF2, PLAGL2, MAPK6, CD40, ARRB1, DIAPH1, YPEL2, GNG12, USP18, NINJ1, OCLN, KANK3,
CCDC122, GLB1, NCOA1, SLC39A2, PHLDA3, TENT4B, KIAA0232, PELI2, YIPF5, MAST4, MBP, GASK1B, IL1RAP, LRP8, PILRB, TNS4, CTSZ, PIK3R6, GAS6, ACP3, PLA2G4B, PF4, FN1, ABHD15, PTPRC,
HEBP2, BAZ1A, ATXN7L1, VPS54, ZNF277, PLEKHO1, RASSF5, GUCD1, MYD88, ZNRF1, NUP210, GFI1, BUB1B, NUP50, PWP1, INTS12, DIPK2A, CACNA1D, CLINT1, LASP1, S100A4, TEX2, NAV1, ADIPOR2, OGFRL1,
GMFG, FBXL2, PDP1, ASGR2, CHID1, MEN1, SPTLC2, ADHFE1, PLXNA1, ANXA4, KLHL13, RPS6KA1, BZW2, IKBKB, NRP2, RAB38, IGKC, HLA-DRA, PLXNA2, ANK2, APBB2, SEMA6D, KLF7, RGCC, GPAT3,
CYP2J2, PXYLP1, ARHGAP26, FPR1, ATP10A, SSH2, DNAJA4, WIPI1, FAM124A, HAUS2, ASXL1, SLC2A1, SMAD1, ARHGEF39, TRMT2A, LTB, MTA3, PRPF40A, PLXND1, PHGDH, ZBTB1, THBS1, ST6GALNAC6, GRK2, SEL1L3,
NPL, SPTSSA, CDON, MARVELD1, CYTH3, SLC22A4, S100A1, AMOTL1, APH1B, CAMK2G, ZDHHC2, CHCHD3, CCDC82, CREB3L1, TMEM243, LRPAP1, HPSE, FEM1B, ADRB1, SPHK1, AGAP1, RASGRP3, CREBZF, PRKCB, S100A9,
DENND11, EGLN3, PER2, CPNE5, EYA4, RUNX2, RRAGD, HIVEP3, EMC9, SOAT1, KLF10, LOC81691, STXBP5, KRT19, PRR5L, EEPD1, INHBA, LAMC1, FABP4, FSCN1, PSTPIP2, ATG4C, ZC3H6, TLN2, SLC6A8,
SCPEP1, TMEM170B, KCTD14, BLTP3B, HK2, HEXB, CTSC, ALCAM, CDC25B, TMEM37, KIF1A, SEMA4A, SHPRH, HLA-DQA1, LAT2, MASP1, PTK2B, LCOR, CLN5, SESN1, MARCKSL1, CRYZ, CELF2, TSPO, RASSF4,
TMEM238, HCK, YTHDC1, NRCAM, LITAF, ING2, NAIP, EHHADH, RGS7BP, LONRF1, SIRT7, LHFPL2, MAK, VPS13D, LYN, DDX43, RIMOC1, CD38, GSTM2, RCBTB1, PLA2G12A, NIBAN1, ARAP2, MET, RGL1,
CYB561, TCEAL8, F11R, IL16, SLC27A1, DNMT3A, F5, SEC14L2, VSTM2A, NDNF, SORL1, QSOX2, CLMP, CD109, IGHM, INTS6L, LYL1, HYOU1, ARHGAP6, ACBD6, EPHX2, SPIRE1, ATP1A3, FAM168A, MRPS28,
FBP1, FKBP11, ZNF451, ZBTB34, ENDOD1, RBPMS, GMIP, XDH, ID2, ECM1, CCND1, GTPBP1, TALDO1, SCN1B, SLC41A2, C1QB, CLEC6A, WSB2, MMP14, TNFRSF21, UQCC6, OAF, SMARCA5, LYVE1, RHOF,
TFPI2, RCN1, SMYD2, TIMP2, LGMN, TREML2, P2RY1, SSR3, LRWD1, FAM20C, LMO4, GPCPD1, MAFB, POLR1F, CIB2, SYNPO, VEGFA, PNPLA8, C1orf54, HLA-DMA, ZBTB44, PIGA, FEZ2, LRRC8A, PWWP3B,
ADAM22, IKBIP, OLFM4, DDX46, DAPP1, SLC31A1, SDC4, TLE1, L1CAM, TPRA1, ITIH5, COL4A2, COMP, HLA-DRB5, DUSP4, ITLN1, SLC25A13, C2, PMP22, NPAS2, RHOV, CLEC5A, DCAKD, KLF11, SLC35B1,
STXBP3, PLD2, ROCK2, IFNAR2, UPP1, PTPN3, USP6NL, MXD1, TIPE2, TLR1, KITLG, GNG11, TMEM144, CD300C, ENTREP1, FLVCR2, GPR137B, ARHGAP31, FAM234B, ITGAE, SNRK, CLEC4C, TNS1, PLA2G7, MAGOHB,
LHX2, SLC30A4, DLG3, SF3A2, RAB29, LY86, GPR84, PDZD8, KLHL17, NDRG1, TACC2, JAK2, VWA8, IL10RB, CITED4, QPCT, B4GALT6, LMNB1, LIMS2, SMURF1, CSF1, PRXL2B, ELOVL6, VCL, STK40,
COQ7, HMGN3, FLVCR1, GSTK1, SSR1, ATP6V1A, IFITM1, SLFN5, PHLPP2, COL24A1, HBEGF, MAP4K2, HLA-DQB1, PITPNA, TOP2B, EVA1B, P2RY13, RAMP3, DOCK8, IMPA2, DAAM1, ST6GALNAC4, SLC6A4, NLRX1, CTSE,
MAN1A1, DIPK1A, OAS1, FSTL1, ARL13B, CDK14, GFRA2, CARD11, GAB1, ZNF595, DOCK11, CPNE2, ZRANB3, CHST15, HIBADH, TIMD4, MMP13, CA2, BTBD3, PIGO, TIA1, CNRIP1, GOT1, IKZF2, UBR1,
FYCO1, ACOT2, LRRC8D, ALDH1A2, NRIP1, NEDD9, PRDM1, PBX1, CSPG4, RUNX3, FMNL2, CASK, PIK3AP1, PILRA, PDIA4, DGKA, FBXO4, ANKRD33B, GRAP2, DYNLT2B, FRY, VRK1, NSMAF, ARHGAP10, FBXO32,
TPM1, CACNB3, CRELD2, EEFSEC, GPR27, LRG1, RASSF3, MLKL, BLNK, KLHL15, BEX1, ACOT1, ECE1, CMKLR1, GCSH, TLR2, MOGS, NAP1L1, AMIGO2, ZNF507, BMP2K, IL36G, GABBR1, CDC42EP3, MRPL33,
XPR1, ANKRD55, TYRO3, CHD5, ZMYND15, PMEPA1, HLTF, FAM234A, WFS1, KDF1, TMEM176B, NGLY1, GNPDA1, AKR1B10, P3H2, GIT2, RAPGEF5, SP4, CD86, PREX1, GRK6, NEDD4L, PARP4, KCNA3, MMP12,
ENHO, SUSD5, COL4A1, IFIT1, MYNN, C1QC, LYRM4, HK3, CAMK2D, ARFGEF3, CD300LB, RRBP1, FRMD4A, MKNK1, SPEF1, MTREX, LAD1, HNMT, NOTCH1, PLPPR4, P2RY10, COXFA4L3, PICALM, MMP2, CTSK,
STK17B, KIF23, LTBP3, PALLD, KAT6B, C9orf43, PROK2, CFL2, ELAC1, CD200, CLU, CENPV, TOB1, DTNA, SLC35F6, TMEM154, PRKD2, POGZ

Gene set: 16166618-SuppTable3
Study: PMID:16166618
Link: http://genesigdb.org/genesigdb/signaturedetail.jsp?signatureId=16166618-SuppTable3
